Organism: Homo sapiens
Source: Harmonizome dataset HMDB Metabolites of Enzymes
Set type: metabolite
Association: protein-metabolite associations by manual literature curation
Measurement: association by literature curation

Genes (34):
- APOA1 (apolipoprotein A1)
- APOA4 (apolipoprotein A4)
- APOA5 (apolipoprotein A5)
- APOB (apolipoprotein B)
- APOC3 (apolipoprotein C3)
- APOE (apolipoprotein E)
- CD36 (CD36 molecule (CD36 blood group))
- CEL (carboxyl ester lipase)
- CES1 (carboxylesterase 1)
- CETP (cholesteryl ester transfer protein)
- CPT1A (carnitine palmitoyltransferase 1A)
- CPT1B (carnitine palmitoyltransferase 1B)
- CPT2 (carnitine palmitoyltransferase 2)
- DGAT1 (diacylglycerol O-acyltransferase 1)
- DGAT2 (diacylglycerol O-acyltransferase 2)
- LIPA (lipase A, lysosomal acid type)
- LIPC (lipase C, hepatic type)
- LIPE (lipase E, hormone sensitive type)
- LIPF (lipase F, gastric type)
- LIPG (lipase G, endothelial type)
- LPL (lipoprotein lipase)
- MGLL (monoglyceride lipase)
- MOGAT1 (monoacylglycerol O-acyltransferase 1)
- MOGAT2 (monoacylglycerol O-acyltransferase 2)
- MOGAT3 (monoacylglycerol O-acyltransferase 3)
- MTTP (microsomal triglyceride transfer protein)
- P4HB (prolyl 4-hydroxylase subunit beta)
- PLB1 (phospholipase B1)
- PNLIP (pancreatic lipase)
- PNLIPRP1 (pancreatic lipase related protein 1)
- PNLIPRP2 (pancreatic lipase related protein 2 (gene/pseudogene))
- PNPLA3 (patatin like domain 3, 1-acylglycerol-3-phosphate O-acyltransferase)
- PNPLA4 (patatin like domain 4, phospholipase and triacylglycerol lipase)
- SLC27A1 (solute carrier family 27 member 1)

Set: TG(24:0/20:2n6/16:1(9Z))
Link: http://www.hmdb.ca/metabolites/HMDB47415
